Organism: Homo sapiens
Source: Harmonizome dataset Pathway Commons Protein-Protein Interactions
Set type: interacting protein
Association: protein-protein associations from low-throughput or high-throughput protein-protein interaction data
Measurement: association by data aggregation

Genes (594):
RNMT, RPL8, RPL21, FUBP3, LYZ, RPL26L1, CSNK1D, RBM19, PRPF6, GAR1, PRPF4, PPIG, IGF2BP3, DARS1, ELAVL1, SNRPB2, RPS12, RPL32, RPA1, SYNE1, LARP4, SERBP1, ASPH, HNRNPF, UBC,
SFPQ, SUMO2, RPL24, TSLIG3B, EIF3K, TMEM214, CAVIN1, OGT, MRPS35, TAF15, RPS4Y1, KPNA2, SCN3A, EIF3D, CTNNA1, PCMTD2, HDLBP, RPS3, CSDE1, CSTF3, ARHGEF2, POLR2B, NUSAP1, SACS, G3BP2,
TEX15, RPS13, DHX16, ZC3H15, RPL27, DAP3, TENT4A, ILF2, HNRNPH1, PRPF19, EIF4G2, GRSF1, FMR1, PTCD3, IARS1, PIMREG, XPC, GTPBP10, YWHAH, HSPA1B, TFB2M, CHCHD1, RBM26, NOL8, PTBP1,
YBX3, SNRNP48, RPLP2, CAPRIN1, RPS25, RBM15, APC, CCNT1, MCM5, DDX46, CENPV, NOP9, PABPC1, BUD23, RALY, CSTF1, SRP14, HMGB3, ALYREF, EPRS1, SEPTIN7, EIF3C, LSM2, SF3B1, POLD3,
DIAPH3, SRPRB, SOX15, SNRPD2, SRRM1, MSH6, POLG, SF3B3, PATL1, H1-5, FUS, FCF1, SNRPA1, CPT1A, POLR1C, TOM1L1, PNPLA6, SHMT2, EIF3M, RPS24, ANXA2, NONO, EIF3L, RBMS1, RPA3,
GRIA4, MGME1, POLR2A, HMMR, POLR2D, U2AF1, HLTF, LAMA5, RBM17, CPSF6, COL17A1, HNRNPK, NUFIP2, NAT10, TRMT2A, ZFP91, RPL31, HNRNPD, DDX6, PNO1, ATP5F1C, PTBP3, SND1, IMP3, DDX23,
LDHB, HSPA8, FRG1, EIF3H, SGPL1, HSD17B4, NAA38, COLGALT1, NOP14, TDRD5, RPL7A, SNRNP200, YARS2, PPBP, NOP53, SRP9, HERC1, DYNLL2, HNRNPAB, SUB1, TRIM21, SSB, SMARCC1, CCDC59, ZC3HAV1,
GRB7, TFPI, PCM1, FYTTD1, XRCC6, HSPA9, STRAP, ZCCHC8, EIF3I, MRPS2, RBM14, BCAS2, H1-0, NUCLEOLIN, PSPC1, XAB2, ATP5PB, PARN, CDK4, TRIM56, MAGOH, HNRNPH3, FASTKD2, HSP90AA1, MRPS12,
FIP1L1, RAMAC, MRPL16, DDX21, CDC5L, SRSF4, GEMIN5, S100A10, TMTC2, MTDH, KHDRBS1, CHTF18, MRM1, MRPS14, POLR3C, HPSE, ARHGEF17, PCBP2, KLHL40, ZC3H14, AHNAK, CDKN2AIP, RTCB, PCBP1, TRIM28,
ACLY, LRRFIP2, MRPS34, RBM27, SRSF11, SRSF6, EXOSC4, LIN28B, TRIM33, POLDIP3, LRRC59, EIF4G1, EIF3B, EIF2AK2, H1-3, ISG20L2, SETX, LSM3, BANF1, IFI16, LARS1, CNBP, RPUSD2, TIA1, SRSF5,
RPS27, DDX3X, CPSF7, RPL23, QARS, TRMT6, PTBP2, MED1, FAM110B, BMI1, RPS6, RPS14, RTRAF, SSBP1, SUPT5H, HNRNPUL2, CAMSAP3, LSM6, DMPK, PLOD3, LAGE3, CIRBP, RPL22, THRAP3, RPL35,
HMGB2, MOGS, IQGAP3, RPS4X, EIF2S2, SUPT16H, LARP1, IQCB1, H4C6, CHERP, HNRNPH2, PLEC, HNRNPC, RPS7, DIS3, TMEM33, TARDBP, SRSF2, SYNCRIP, EFTUD2, IGF2BP2, SEPTIN2, GVINP1, SF3B2, RPS18,
RPL17, XIRP1, CDK6, AIMP2, CCDC88C, PRPF3, EIF4B, TRIM29, UNC45A, RPS26, SRSF7, AUH, RPL5, ATXN2L, HTATSF1, EIF3A, PARP1, TOX4, SNRNP70, RANBP2, SUGP2, HNRNPA0, CSNK1A1, ERI1, MRPS31,
PEG10, PRPF8, EIF4H, ERI2, CKAP5, HNRNPU, SYMPK, HNRNPA3, PRKDC, MPG, TSLIG3C, NSUN4, APP, CCAR1, CCDC77, SF3A2, MATR3, MRPL11, FBL, RPS2, NPM1, HNRNPDL, DNAJC9, RPP38, TRMT112,
RRP36, KHSRP, RPA2, MCM3, BUD31, HNRNPR, DBR1, NARF, CDK17, RPS23, SRSF3, CLASP2, SF3B4, HNRNPUL1, TCF20, MAP2, RARS1, DHX15, SLIRP, FUBP1, TSLIG2, CDC42, RPS29, H1-10, BBS9,
RNPC3, RPS15A, CKAP4, RTCA, VPS33B, CROCC, SNRPD1, EHHADH, SLX9, HSPB1, TMEM109, FGFBP1, RPL26, VIPAS39, ENKD1, ZMAT5, KCTD12, TOP1, PPIH, USP39, RPL23A, MCM4, DECR1, SACK1H, MBNL1,
MAP4, PLK1, H1-2, MRPS9, C1QBP, NOP16, EIF2S3, TRMT61A, LSM14B, CMAS, DHX9, RFC2, FXR1, POLR2H, YBX1, PHF5A, PPP1R10, MRPL22, RPL3, TMPO, OTUD4, SEPTIN9, EIF2S1, AXIN1, ERH,
MRPS11, AIMP1, GDF15, PUF60, NXF1, CRYBG1, C19orf53, TRIM25, DDX47, LUC7L2, PLRG1, KPNB1, RECQL, POLR2C, IGF2BP1, POLR2E, ILF3, GTF2I, U2AF2, NELFB, NOA1, RSL1D1, POLD1, ADGRV1, NSUN2,
CTNNB1, HIRA, TOE1, MYH2, HNRNPA2B1, EIF3F, ZNF787, EMG1, H1-4, CDC14A, RPL38, NUDT21, ESRP2, FAM120A, CAMSAP2, SRSF1, CPSF2, MARK2, RARS2, LSM7, PRRC2C, DDX17, EIF4G3, MARS1, DDX5,
RRP12, BACH1, RPL36A, HNRNPL, LDHA, XRN2, MRPS27, MRPS7, RB1CC1, TUFM, SLC25A3, GSK3B, U2SURP, PPP1CA, PPIL4, RPS8, EXOSC5, PRPF31, YTHDF3, IQGAP1, SART1, MDM2, G3BP1, FLII, RPS19BP1,
RPL19, RFC4, MORF4L2, POLRMT, BYSL, STRBP, MSH2, SAFB2, EIF3G, CPSF1, SF3A1, DDX1, RPS9, HEXIM1, HNRNPA1, SF3B5, POLR2I, POLR1G, RBM4, PKP3, MYBBP1A, RPS10, DAZAP1, MPHOSPH10, CTNND1,
CDC42EP1, KARS1, PABPN1, PUM1, EEF1E1, TUBB, SREK1, TSLIG3A, LIG3, MRPS18C, GIPC1, LUC7L, SF3A3, XRCC5, RPS11, LSM14A, PES1, SLC1A3, API5, CSTF2, RBM39, RBMX, MRPS28, LUC7L3, YWHAE,
MRPS18B, RBM3, STAU1, LAD1, TIAL1, HNRNPM, GRWD1, EWSR1, MTREX, CAMK2G, EIF3E, RPS28, CELF2, DUS3L, DDX50, TFAM, DDB2, RPL27A, DDX54, MTHFD1, POLR1A, RBM42, CSNK1E, SPATS2L, TP53,
DDX56, AKT1, RPS17, USP10, ATAD3A, UBA52, MRPS23, SNRPD3, RBM10, PDCD7, RPS3A, DDX18, POLR3A, LRPPRC, STIP1, METTL16, DARS2, UPF1, SACK1D

Gene list: CELF1
CUGBP, Elav-like family member 1. Members of the CELF/BRUNOL protein family contain two N-terminal RNA recognition motif (RRM) domains, one C-terminal RRM domain, and a divergent segment of 160-230 aa between the second and third RRM domains. Members of this protein family regulate pre-mRNA alternative splicing and may also be involved in mRNA editing, and translation. This gene may play a role in myotonic dystrophy type 1 (DM1) via interactions with the dystrophia myotonica-protein kinase (DMPK) gene. Alternative splicing results in multiple transcript variants encoding different isoforms. [provided by RefSeq, Jul 2008] (NCBI Entrez Gene Database, 10658)
Link: http://www.ncbi.nlm.nih.gov/gene/10658
